Organism: Homo sapiens
Source: ChEA3 tissue library, lymphatic
Content: genes co-expressed with the factor in samples of this tissue

Co-expressed genes (300):
RO60, RP11-455G16.1, RP11-176H8.1, GDAP2, FRYL, FAM228B, RLIM, MED13, GALR1, TMC2, STK33, TBC1D32, MKLN1, MON2, ZDHHC15, CHD9, UNC80, ZBED6, AKAP9, KMT2C, USP33, RP11-393I2.2, PIK3C3, ARID2, TBCK,
USP37, PCM1, ZNF649, LCLAT1, BLTP3B, CCDC169, BIRC6, NIPBL, ZNF426, KIAA1328, OLA1P3, PDS5B, ZNF460, RP11-124L9.1, CCDC7, RBM15, CPLANE1, TRPM7, COG6, ZNF667, INTU, CHP2, SMAD2, TTC21B, AVL9,
ZNF292, RP11-307A17.2, TAS2R30, ADAMTSL3, USP34, XRN1, ASH1L, REV3L, ZNF484, ASB3, RIF1, VCPIP1, CTD-2206N4.4, GPATCH2, ZNF471, DPP8, NHLRC2, CEP295, DIS3, MTRNR2L1, LHFPL5, RP11-74M13.4, SHPRH, TMEM67, ZDBF2,
VPS13A, RLF, RICTOR, PHF3, HTR3B, ANKRD36, AC008072.1, COG3, BRWD1, RP11-64D22.1, HNRNPA1P68, ZNF407, ASTN2, VPS13B, POU5F2, RP11-484L7.2, NOPCHAP1, FER, BLTP1, SYNE2, ANKRD36B, NUP155, RP11-536C10.3, ALG11, CYB5R4,
GAPVD1, GVQW1, NIPAL3, CLN5, UBR1, KCNV1, PGAP1, RFX3, FSIP2, ZNF518B, ZZZ3, ICA1L, ZNF549, TMEM182, KLHL24, INTS6, AC004980.9, FAM135A, VPS13D, SYDE2, POMK, NF1, RPAP2, LATS1, CTD-2554C21.2,
POFUT3, IRAK1BP1, ZNF654, DOCK7, SBNO1, KAT7, GADL1, CEP350, ACOT11, CNOT1, ZBTB41, RP11-749H20.3, TRIP11, OR4A14P, MAB21L3, ZNF257, UBN2, XIAP, GRM6, TMEM14EP, TFF2, ZNF670-ZNF695, DMTF1, ALMS1, MYSM1,
MMS22L, CLOCK, TCP11L1, ST8SIA5, DEPDC4, PANK3, GOLGB1, RAD51B, ERCC6, CTDSPL2, AKR1B15, MIPOL1, MTR, TTC3, LPO, HUS1, VPS50, MYLK3, FRK, RC3H1, USF3, ZNF124, DPY19L1P1, NPAT, PCDHA4,
SLC30A7, ZNF562, SPATA31G1, SETX, CCDC30, INO80D, FAM227A, ZNF141, LRRTM4, EXOC6B, CDKAL1, PHIP, TNKS, XPO4, AMER2, CLCC1, ZNF91, COG5, PAPOLG, EFCAB3, TET2, RP11-203I2.2, CDKL5, CEP192, KIAA0753,
LLNLF-187D8.1, ZNF552, SHC4, ZNF624, ZNF543, MTRNR2L8, HLCS, PDZD8, PGM5P2, TPR, KCNA6, UGGT2, RELCH, ZNF677, RPL7P25, TIGD1, LCTL, EYS, MGAT4C, ATP5PDP4, UTY, TBC1D23, PCDHB13, UBR2, ZNF93,
PDIK1L, APC, CCP110, ZNF148, CDKL1, ZNF441, MGA, MTRNR2L12, UBR4, IREB2, ZNF236, TMEM168, FBXL4, NUP58, ZNF493, ZFR, GRIN3A, ARFGEF1, DYRK1A, PPIL6, AC010287.1, HTN1, ZNF599, ADAM17, DENND4C,
GCFC2, MTRFR, OCLM, STPG1, AL590235.1, RALGAPA1, SLC44A5, VPS13C, SMC5, UBE3D, ZNF644, HUWE1, EPPIN, BRD10, SP3, TMEM106B, PRDM7, UTS2B, CSPG4P12, C6orf163, PTBP3, MTRNR2L11, SHISA9, C10orf67, FGF13,
JMJD1C, VPS41, PCDHGB6, EBLN2, ZNF568, THAP5, RASEF, EMSY, CYP20A1, CCSER1, SACK1F, TMPPE, RSPRY1, TTC34, SFT2D2, ERVW-1, MED23, SPATA1, CCDC125, PATE2, CEP97, AGO3, FRS2, HTN3, STK31

Transcription factor: ZNF451 (zinc finger protein 451)
